# Toll-like Receptors (TLR) in Antiviral Innate Immune Response

Organism: Homo sapiens
Source: Enrichr library Elsevier Pathway Collection
Set type: genes taking part in a curated pathway
Resource: http://www.transgene.ru/disease-pathways/

Genes (23):
- CXADR (CXADR cell adhesion molecule)
- CXCL8 (C-X-C motif chemokine ligand 8)
- IFNA1 (interferon alpha 1)
- IFNB1 (interferon beta 1)
- IKBKB (inhibitor of nuclear factor kappa B kinase subunit beta)
- IL1B (interleukin 1 beta)
- IL6 (interleukin 6)
- IRAK1 (interleukin 1 receptor associated kinase 1)
- IRAK4 (interleukin 1 receptor associated kinase 4)
- MAP3K7 (mitogen-activated protein kinase kinase kinase 7)
- MYD88 (MYD88 innate immune signal transduction adaptor)
- NFKB1 (nuclear factor kappa B subunit 1)
- NFKBIA (NFKB inhibitor alpha)
- TICAM1 (TIR domain containing adaptor molecule 1)
- TICAM2 (TIR domain containing adaptor molecule 2)
- TLR2 (toll like receptor 2)
- TLR3 (toll like receptor 3)
- TLR4 (toll like receptor 4)
- TLR7 (toll like receptor 7)
- TLR8 (toll like receptor 8)
- TLR9 (toll like receptor 9)
- TNF (tumor necrosis factor)
- TRAF6 (TNF receptor associated factor 6)
